VTRNA3-1P (Homo sapiens): relations recorded in curated interaction databases

VTRNA3-1P interacts with TEP1 (BioGRID) [PMID 10551828].